Organism: Homo sapiens
Source: DisGeNET, all sources
Class: Finding

Score 0.1 to 0.3 (20):
BCS1L CASR COX10 COX15 CTSK GBA1 GNA11 HLA-B IL12B IRF6 KRT5 KRT14 MSX1 NECTIN1 RANBP2 SDHA SURF1 MLX TP63 NALCN

Disease: Abnormal pattern of respiration
UMLS: C1837388
